# regulation of cell-cell adhesion mediated by integrin

Organism: Macaca mulatta
Source: Gene Ontology annotations
Aspect: biological process
Evidence codes: IEA electronic annotation

Any process that modulates the frequency, rate, or extent of cell-cell adhesion mediated by integrin.

Genes annotated directly (3):
- DPP4 (dipeptidyl peptidase 4): involved in, IEA
- FERMT3 (FERM domain containing kindlin 3): involved in, IEA
- ADA (adenosine deaminase): involved in, IEA

Further genes annotated to more specific terms (8):
SWAP70 CCL5 CXCL13 WNK1 PODXL CD3E PIEZO1 SKAP1

Identifier: GO:0033632
Synonyms: regulation of cell-cell adhesion mediated by integrin complex
Parent terms: is a regulation of cell-cell adhesion; is a regulation of cell adhesion mediated by integrin
Regulates: regulates cell-cell adhesion mediated by integrin
Child terms with annotated genes: negative regulation of cell-cell adhesion mediated by integrin (2); positive regulation of cell-cell adhesion mediated by integrin (6)
